# clathrin adaptor complex

Organism: Danio rerio
Source: Gene Ontology annotations
Aspect: cellular component
Evidence codes: IEA electronic annotation

A membrane coat adaptor complex that links clathrin to a membrane.

Genes annotated directly: part of, IEA (10):
- ap1m3 (adaptor related protein complex 1 subunit mu 3)
- ap1b1 (adaptor related protein complex 1 subunit beta 1)
- sgip1a (SH3GL interacting endocytic adaptor 1a)
- ap1m1 (adaptor related protein complex 1 subunit mu 1)
- ap2a1 (adaptor related protein complex 2 subunit alpha 1)
- ap3b1a (adaptor related protein complex 3 subunit beta 1a)
- sgip1b (SH3GL interacting endocytic adaptor 1b)
- ap2m1a (adaptor related protein complex 2 subunit mu 1a)
- ap2m1b (adaptor related protein complex 2 subunit mu 1b)
- ap5m1 (adaptor related protein complex 5 subunit mu 1)

Further genes annotated to more specific terms (5):
- ap1s3a (adaptor related protein complex 1 subunit sigma 3a)
- slc18a3b (solute carrier family 18 member 3b)
- ap1g2 (adaptor related protein complex 1 subunit gamma 2)
- aftpha (aftiphilin a)
- slc18a3a (solute carrier family 18 member 3a)

Identifier: GO:0030131
Parent terms: is a AP-type membrane coat adaptor complex; part of clathrin coat
Child terms with annotated genes: AP-1 adaptor complex (6); AP-2 adaptor complex (5)
